synaptic vesicle recycling (GO:0036465)
Mus musculus, miEAA, GO Annotations indirect mature

microRNAs (35):
mmu-miR-1195 mmu-miR-1199-5p mmu-miR-124-3p mmu-miR-136-5p mmu-miR-149-5p mmu-miR-15a-5p mmu-miR-17-5p mmu-miR-1843a-5p mmu-miR-185-5p mmu-miR-1943-5p mmu-miR-19b-3p mmu-miR-205-5p mmu-miR-216a-5p mmu-miR-26a-5p mmu-miR-298-5p mmu-miR-299a-3p mmu-miR-3062-5p mmu-miR-3089-5p mmu-miR-30e-5p mmu-miR-340-5p mmu-miR-3473a mmu-miR-362-5p mmu-miR-363-5p mmu-miR-411-5p mmu-miR-5135
mmu-miR-665-3p mmu-miR-703 mmu-miR-706 mmu-miR-709 mmu-miR-758-3p mmu-miR-770-3p mmu-miR-804 mmu-miR-876-5p mmu-miR-882 mmu-miR-9-5p
